Organism: Homo sapiens
Source: Probes & Drugs

Targets (8):
- MAPT (microtubule associated protein tau): biochemical pActivity 5.5
- RORC (RAR related orphan receptor C): biochemical pActivity 4.97
- FBXO3 (F-box protein 3): biochemical pActivity 6.45
- KMT2A (lysine methyltransferase 2A): biochemical pActivity 4.55
- FFP: biochemical pActivity 4.25
- MEN1 (menin 1): biochemical pActivity 4.45
- USP2 (ubiquitin specific peptidase 2): biochemical pActivity 5.0
- LMNA (lamin A/C): biochemical pActivity 4.9

Compound: F16
